# 3',5'-nucleotide bisphosphate phosphatase activity

Organism: Mus musculus
Source: Gene Ontology annotations
Aspect: molecular function
Evidence codes: IDA direct assay

Catalysis of the reaction: 3',5'-nucleoside bisphosphate + H20 = 5'-nucleoside monophosphate + phosphate.

Genes annotated directly (1):
- Bpnt2 (3'(2'), 5'-bisphosphate nucleotidase 2): enables, IDA PMID:18695242

Identifier: GO:0097657
Parent terms: is a phosphatase activity
